HP_ABNORMAL_PUTAMEN_MORPHOLOGY
Homo sapiens, MSigDB 2026.2.Hs, Human Phenotype Ontology

Abnormal putamen morphology. Any structural anomaly of the putamen, a brain nucleus which together with the caudate nucleus and fundus striati makes up the striatum. []

Exact source: HP:0031982

Members (6):
- GCDH (glutaryl-CoA dehydrogenase)
- RANBP2 (RAN binding protein 2)
- VPS13A (vacuolar protein sorting 13 homolog A)
- FTL (ferritin light chain)
- SERAC1 (serine active site containing 1)
- TUBB3 (tubulin beta 3 class III)
